Organism: Homo sapiens
Source: Enrichr library Rummagene signatures
Set type: gene sets mined from supplementary tables of open-access papers
Resource: https://rummagene.com/

Labelled down (1995):
AATF, ABAT, ABCA1, ABCA12, ABCA3, ABCA4, ABCC4, ABCC8, ABCD2, ABCG8, ABHD1, ABHD17C, ABO, ABTB2, ACADL, ACADSB, ACOT11, ACOXL, ACR, ACTC1, ACTR2, ACTR3B, ACVR1C, ADAM11, ADAM12,
ADAM22, ADAM23, ADAM29, ADAMTS15, ADAMTS5, ADAMTS7, ADCK5, ADCY1, ADCY9, ADGRA1, ADGRB3, ADGRG6, ADGRL2, ADGRL3, ADGRL4, ADORA2B, ADPRH, ADRB1, ADRB3, AFF2, AFF3, AGAP1, AGBL4, AGFG2, AGPAT3,
AGPAT4, AGTPBP1, AGTR1, AIFM1, AIFM2, AIFM3, AK5, AK8, AKAP9, ALDH1L1, ALDH5A1, ALG10, ALG10B, ALK, ALKAL2, AMELX, AMELY, AMER2, AMIGO1, AMOT, AMPH, AMTN, ANGPT1, ANKH, ANKRD1,
ANKRD37, ANKRD44, ANKRD6, ANP32A, ANP32B, ANP32CP, ANP32D, APBA1, APBB1, APC2, APLNR, APLP2, ARF1, ARFGAP3, ARHGAP20, ARHGAP24, ARHGAP29, ARHGAP32, ARHGAP36, ARHGAP39, ARHGAP42, ARHGAP6, ARHGAP9, ARHGEF15, ARHGEF17,
ARHGEF19, ARHGEF26, ARHGEF38, ARHGEF7, ARID5B, ARL10, ARL4C, ARMC7, ARMCX5-GPRASP2, ARMH4, ARNT2, ARPP21, ARX, ASAP2, ASB18, ASCC3, ASCL1, ASIP, ASPNAT, ASXL3, ATL1, ATOH8, ATOSA, ATP12A, ATP13A4,
ATP1B2, ATP2A1, ATP7B, ATP8A1, ATRNL1, ATXN1, ATXN7L3B, AUTS2, AVPR1A, AXIN2, B3GALT2, B3GAT1, B3GNT5, B3GNT6, B4GALNT1, BAALC, BACH2, BAHCC1, BAIAP3, BARHL2, BASP1, BBC3, BBS5, BCAR3, BCL2,
BCL2L11, BCL6, BCL7A, BCOR, BCORL1, BCR, BDH1, BDNF, BEND7, BEX4, BHLHE41, BICC1, BIN1, BMI1, BMP3, BMP6, BMP7, BMP8A, BMP8B, BMPER, BMPR1B, BNIP2, BNIP3, BNIP3L, BOC,
BORCS6, BPNT2, BRINP1, BRME1, BRWD3, BSN, BTG2, BUB1, BUD13, C1D, C1QL4, C2CD2L, CACHD1, CACNA1E, CACNB2, CACNB3, CACNB4, CACNG4, CADM1, CADM4, CADPS2, CALCA, CALCR, CALHM6, CAMK1,
CAMK1D, CAMK2N1, CAMK2N2, CAMK4, CAMTA2, CANT1, CAPN2, CAPN3, CAPN9, CAPSL, CASP2, CASR, CASZ1, CATSPERQ, CAV3, CBLN2, CBX4, CBX8, CCDC110, CCDC126, CCDC178, CCDC182, CCDC50, CCDC57, CCDC61,
CCDC63, CCDC8, CCDC85A, CCDC85C, CCDC92, CCDC93, CCL19, CCND3, CCNG2, CCNH, CD302, CD34, CD47, CD8B, CD8B2, CDH18, CDH2, CDH20, CDH4, CDH6, CDH7, CDH8, CDIN1, CDIP1, CDKN1A,
CDKN1B, CDKN1C, CDKN2A, CDO1, CDX2, CDYL, CEBPA, CELF2, CELF4, CELSR1, CELSR2, CEP135, CER1, CFAP184, CFAP70, CH25H, CHAT, CHCHD6, CHD3, CHMP6, CHN2, CHODL, CHPT1, CHRD, CHRFAM7A,
CHRM2, CHRNA4, CHRNA7, CHST3, CHST9, CHSY3, CITED1, CLASP1, CLCN5, CLDN1, CLDN10, CLDN2, CLEC14A, CLIP4, CLSTN2, CLVS1, CLVS2, CLXN, CMPK2, CNGA3, CNKSR2, CNNM3, CNR1, CNRIP1, CNTFR,
CNTLN, CNTN3, CNTN4, CNTNAP4, CNTRL, COBLL1, COCH, COL11A2, COL12A1, COL14A1, COL24A1, COL2A1, COL9A2, COMMD3-BMI1, COMMD5, COMP, COPS7B, COPS9, COQ2, CORO2B, COTL1, COXFA4L2, CPD, CPE, CPEB2,
CPEB3, CPLANE1, CPNE5, CPOX, CPXM2, CRACD, CRAMP1, CRAT, CRB3, CRIP2, CRPPA, CRTC3, CRYBG3, CRYL1, CSAD, CSF1, CSGALNACT1, CSMD1, CSMD2, CSMD3, CSPG5, CT47A1, CT47A10, CT47A11, CT47A12,
CT47A2, CT47A3, CT47A4, CT47A5, CT47A6, CT47A7, CT47A8, CT47A9, CT47B1, CT47C1, CTNNA3, CTNND2, CTSL, CTSV, CWF19L2, CWH43, CXCL16, CXCL5, CXCL6, CXCR4, CYFIP1, CYLC1, CYP26A1, CYP26B1, CYP2J2,
CYP2U1, CYTH1, CYTH2, DAAM1, DAAM2, DAB1, DAB2IP, DACH1, DACH2, DACT1, DACT2, DAPK2, DBNDD2, DCAF12L1, DCAF12L2, DCAF5, DCC, DCHS1, DCHS2, DCLK1, DCLK2, DCUN1D4, DCUN1D5, DDAH1, DDHD2,
DEF6, DEF8, DEFB118, DEFB119, DENND2B, DENND6B, DESI2, DEUP1, DFFB, DGCR6, DGCR6L, DGKD, DGKI, DGKK, DGKQ, DHX40, DIO3, DIP2C, DIRAS2, DKK2, DKK3, DLEC1, DLGAP2, DLGAP3, DLK1,
DLX1, DLX6, DMRTA2, DNAAF6, DNAH14, DNASE1L2, DOCK10, DOCK11, DOK5, DOK6, DOK7, DPP10, DPYSL2, DPYSL3, DPYSL4, DPYSL5, DRAM1, DRC2, DTNB, DTNBP1, DUSP29, DUSP4, DYNLT5, E2F1, E2F2,
EAF2, EBF1, EBF3, EBNA1BP2, ECEL1, ECT2, ECT2L, EDEM3, EDN2, EDNRA, EEA1, EFCC1, EFHD2, EFNA3, EFNB1, EFNB3, EGFL6, EGFR, EGLN1, EGLN3, EGR1, EGR2, EHD3, EIF4G3, EIF5A2,
ELAC2, ELAPOR1, ELAPOR2, ELAVL2, ELAVL3, ELF4, ELMO1, ELMOD2, ELOVL4, ELP6, EMB, EMILIN3, EML5, EML6, EMP1, EN1, EN2, ENDOD1, ENDOV, ENOX1, ENPEP, ENTPD3, ENTPD7, ENTREP1, EPB41L1,
EPC2, EPG5, EPHA3, EPHA4, EPHA6, EPHA7, EPHB1, EPHB2, EPHB3, EPHB6, EPHX4, EPS8, ERBB4, ERBIN, ERO1A, ERO1B, ESR1, ESRRG, ETHE1, ETV5, EVA1C, EVL, EVX1, EXOC6, EXTL2,
F11, F2R, FABP7, FAF1, FAHD1, FAIM2, FAM107B, FAM110B, FAM120B, FAM133A, FAM133B, FAM149A, FAM167A, FAM168B, FAM174B, FAM184A, FAM184B, FAM229A, FAM43A, FAM47A, FAM47B, FAM47C, FAM47DP, FAM47E, FAM47E-STBD1,
FAM53B, FAM81A, FAM89A, FAS, FAT4, FBLL1, FBLN7, FBN2, FBRS, FBRSL1, FBXL16, FBXL20, FBXO25, FBXO32, FEZ1, FEZ2, FGF12, FGF13, FGF14, FGF16, FGF5, FGF9, FHL1, FHOD3, FIBP,
FKBP1A, FKBP1C, FLRT2, FLT4, FLVCR2, FMN2, FMR1, FN3K, FNIP2, FOS, FOSB, FOXA1, FOXB1, FOXC1, FOXD1, FOXD4, FOXD4L1, FOXD4L3, FOXD4L4, FOXD4L5, FOXD4L6, FOXI1, FOXI2, FOXK1, FOXK2,
FOXN3, FOXO3, FOXP1, FOXP2, FOXP4, FOXR2, FPGT-TNNI3K, FPR2, FPR3, FREM3, FREY1, FRG1, FRMD3, FRMD4A, FRMPD3, FRZB, FUT8, FUT9, FYTTD1, FZD1, FZD10, FZD2, FZD8, FZD9, GABRA2,
GABRA4, GABRG1, GABRG3, GADL1, GALNT10, GALNT13, GALNT15, GALNT16, GALNT17, GALNT18, GALNTL6, GARNL3, GAS1, GATA2, GBX2, GCC1, GCLC, GCM2, GDAP1, GDF10, GDF6, GDNF, GEM, GFOD1, GFRA1,
GHR, GHSR, GIMAP5, GIT1, GLDC, GLDN, GLI3, GLIPR2, GLIS3, GLRA1, GLRB, GLS2, GLTPD2, GLUD1, GLUD2, GNAS, GNAZ, GNMT, GOLM1, GPC1, GPC6, GPD1L, GPHN, GPM6A, GPR101,
GPR135, GPR137B, GPR137C, GPR149, GPR161, GPR19, GPR39, GPR85, GPR88, GPRASP2, GPRC5B, GPRIN1, GPSM2, GRAMD2A, GRB10, GREB1L, GREM2, GRHL1, GRIA2, GRIA4, GRID1, GRIK1, GRIK2, GRIK4, GRIN2B,
GRIN3A, GRK5, GRM5, GRM7, GRM8, GSDME, GSTM3, GSX1, GSX2, GTSF1, GUCY1A1, GUCY1A2, GUCY1B1, GYG1, H1-0, H1-7, H2BC11, HABP2, HABP4, HACE1, HAND2, HAS1, HBA1, HBA2, HCFC2,
HCN3, HCRTR1, HCRTR2, HDDC3, HECA, HECTD3, HECW2, HEPHL1, HERC3, HES5, HESX1, HEY1, HFE, HHAT, HHIP, HHLA1, HIC1, HINT1, HLCS, HMGA2, HMGN5, HMX1, HNRNPU, HOMEZ, HOPX,
HOXA3, HOXB13, HOXB3, HOXB8, HOXC4, HOXD3, HP, HPCAL1, HPCAL4, HPGD, HPR, HS3ST3A1, HS3ST3B1, HS6ST1, HS6ST2, HS6ST3, HSDL1, HSF2, HSPA12A, HSPA4L, HTRA1, ID4, IDH2, IER5, IER5L,
IFIH1, IFNL1, IFNL2, IFNL3, IFT54, IGFBP3, IGFBP5, IGFBP7, IGFBPL1, IGFL2, IGFL3, IGFL4, IGLL1, IGLL5, IGSF1, IGSF11, IGSF3, IKZF1, IL12B, IL12RB2, IL13, IL17D, IL17RA, IL1RAP, IL1RAPL1,
IL1RAPL2, IL7, IL7R, ILDR2, IMMP2L, IMPG1, IMPG2, INA, INHBB, INPP1, INPP4B, INSC, INSIG2, INSYN2B, INTS10, IQCK, IQSEC1, IQUB, IRAK1BP1, IRF5, IRS2, IRX3, IRX5, ISM2, ISOC1,
ITGA2B, ITGA4, ITGB8, ITK, ITM2A, ITPKB, ITPRID1, ITSN2, JAM2, JAM3, JUN, JUNB, KALRN, KAT2B, KAT5, KAZN, KBTBD11, KCNA3, KCNA4, KCNA5, KCNA6, KCNAB1, KCNAB3, KCND2, KCNG3,
KCNH7, KCNH8, KCNIP4, KCNJ12, KCNJ18, KCNJ4, KCNK10, KCNK2, KCNK3, KCNN2, KCNN3, KCNQ1, KCNV1, KCTD1, KCTD12, KCTD16, KDM2B, KDM4B, KDM4C, KEAP1, KHDRBS2, KIAA1328, KIAA1549, KIAA1755, KIF13A,
KIF13B, KIF26A, KIF26B, KIF5C, KIFAP3, KIRREL2, KIRREL3, KIT, KL, KLF4, KLF8, KLHL1, KLHL2, KLHL20, KLHL22, KLHL29, KLHL38, KMT5A, KRI1, KRT7, KY, LAD1, LAMA1, LAMA4, LANCL3,
LAPTM5, LBH, LBR, LBX1, LBX2, LCORL, LDLRAD3, LDLRAD4, LETM1, LETM2, LFNG, LGI2, LGR5, LGSN, LHFPL6, LHX3, LHX6, LIFR, LIMA1, LIMS2, LIN54, LMAN1, LMBRD1, LMNTD1, LMO1,
LMO2, LMO3, LMOD3, LNPEP, LONRF2, LONRF3, LOX, LOXL3, LPGAT1, LPL, LRATD1, LRFN2, LRFN5, LRIG3, LRMDA, LRP12, LRP1B, LRP2, LRP3, LRP4, LRP5, LRRC1, LRRC18, LRRC20, LRRC37A,
LRRC37A2, LRRC37A3, LRRC37B, LRRC3B, LRRC4, LRRC4C, LRRC7, LRRC73, LRRC75A, LRRC8C, LRRK1, LRRK2, LRRN1, LRRTM1, LSM11, LUZP2, LY6G5C, LYPD1, LZTFL1, MAB21L2, MACF1, MACROD2, MACROH2A2, MAEL, MAF,
MAFA, MAGEB16, MAGEE1, MAGEE2, MAGI2, MAGI3, MAL2, MAML3, MAMLD1, MAN1A1, MAN2A2, MANF, MAOB, MAP2, MAP3K13, MAP3K6, MAP6, MAP7D1, MAP9, MAPK11, MAPK13, MAPK4, MAPK8, MAPK8IP2, MAPRE2,
MARCHF1, MARCHF6, MARCKS, MAST4, MATCAP2, MBNL1, MBNL2, MCC, MCF2L, MDFIC, MDGA1, MDGA2, ME3, MEGF10, MEGF8, MEGF9, MEIG1, MEIS1, MEIS2, MEPCE, MEST, METRN, METRNL, METTL24, MEX3B,
MEX3D, MFHAS1, MFSD1, MFSD2A, MGAT4A, MIA3, MIDEAS, MIEF1, MIER3, MIMS2, MINAR1, MINDY3, MITF, MLF1, MLLT3, MLLT6, MMEL1, MMP11, MMP16, MNX1, MON2, MORC4, MOSMO, MOV10, MOXD1,
MPPED2, MRAP2, MRFAP1, MRFAP1L1, MSI2, MSX2, MTAP, MTCL3, MTSS1, MTURN, MUC15, MXD1, MXI1, MYCBP2, MYL7, MYO16, MYO5A, MYPOP, NALF1, NALF2, NARS2, NAV2, NCALD, NCAM1, NCAM2,
NCOA1, NDFIP1, NDNF, NECAB1, NECTIN1, NEFM, NEGR1, NEIL2, NEK3, NELL2, NETO1, NETO2, NEUROG1, NEUROG2, NEXMIF, NFIA, NFKB2, NFKBIB, NHS, NIM1K, NIN, NIPSNAP2, NIPSNAP3A, NIPSNAP3B, NKAIN2,
NKAIN3, NKAP, NKD1, NKD2, NKX3-2, NKX6-1, NLGN1, NLGN4X, NLGN4Y, NLRP14, NMNAT3, NMU, NNMT, NOC3L, NOG, NOL3, NOL4, NOP14, NOTCH2, NOTCH4, NOVA1, NPAS3, NPC1, NPDC1, NPHS2,
NPL, NPPC, NPR3, NR2F2, NR4A2, NR4A3, NRARP, NRCAM, NRG3, NRGN, NRK, NRN1, NRP1, NRSN1, NRXN1, NRXN2, NSG1, NT5C1B, NT5C1B-RDH14, NTAQ1, NTMT1, NTN1, NTN4, NTRK2, NUDT19,
NUPR2, OAF, OCA2, ODF2, OLFM3, OLFM4, OLFML2B, ONECUT1, ONECUT3, OPCML, OPRK1, OR2L2, OR2L3, OR2L5, OR2L8, OR2M2, OR2M3, OR2M5, OR2M7, OR4C12, OR4C15, OR4C16, OR4C46, OR5AN1, OSBP2,
OSBPL3, OTOL1, OTOR, OTUB1, OTUD1, OVCH2, OXTR, P3H4, PABPC1, PABPC3, PACS2, PAG1, PAK3, PALM2AKAP2, PANX2, PAOX, PAPPA, PAQR8, PAQR9, PARD3B, PARD6A, PARD6G, PARM1, PARP16, PARP4,
PAX1, PAX3, PAX5, PAX6, PAX8, PBDC1, PCCB, PCDH11X, PCDH11Y, PCDH17, PCDH19, PCDH7, PCDH8, PCDHAC1, PCDHB11, PCDHB12, PCDHB14, PCDHB7, PCDHGC4, PCGF5, PCSK1N, PDCD1, PDE10A, PDE1C, PDE3A,
PDE3B, PDE4B, PDE4DIP, PDE8B, PDGFC, PDK4, PDLIM3, PDLIM7, PDZRN3, PDZRN4, PELI2, PFKFB3, PGM2, PHC2, PHF13, PHF20, PHLDA3, PHLDB1, PHTF2, PHYHIPL, PIEZO1, PIGA, PIGZ, PIK3CG, PINX1,
PIP5K1B, PITPNM1, PKHD1L1, PKIA, PKIB, PKM, PKNOX2, PLA2G15, PLAGL1, PLBD1, PLCB1, PLCD1, PLCE1, PLCL1, PLCXD3, PLEKHA7, PLEKHF2, PLEKHG1, PLEKHG5, PLEKHH3, PLEKHM1, PLIN4, PLK2, PLK3, PLPPR1,
PLPPR4, PLXNA2, PLXNC1, PM20D2, PNPLA1, PODN, PODXL, PODXL2, POF1B, POGLUT2, POLR2J, POLR2J2, POLR2J3, POMK, POU3F2, POU3F3, POU3F4, PPFIA2, PPFIA3, PPIF, PPM1E, PPM1L, PPP1R14C, PPP1R17, PPP1R1C,
PPP1R3D, PPP1R3G, PPP1R9B, PPP2R5B, PPP2R5C, PPP3CC, PPP4R3A, PPY, PRDM1, PRDM16, PRDM2, PRDM8, PRELID3A, PRICKLE1, PRICKLE4, PRKAR2B, PRKCE, PRKCH, PRKD1, PRKG1, PRKG2, PRMT8, PROM1, PROS1, PRPF18,
PRPS2, PRPSAP1, PRR16, PRR5L, PRRX1, PRSS23, PRTG, PSD, PSMB3, PSMB7, PSMD1, PSTPIP2, PTBP2, PTCH1, PTCHD4, PTGR3, PTGS2, PTP4A1, PTPDC1, PTPN11, PTPN18, PTPRE, PTPRM, PTPRR, PTTG1IP,
PTX3, PXDC1, PXMP2, PYCR1, PYGO1, RAB11FIP3, RAB40A, RAB40AL, RAB40B, RAB40C, RAB6B, RAB9B, RABL6, RAD51AP1, RAD9B, RADX, RAI1, RAI2, RALYL, RAMP1, RAMP3, RANBP17, RAPGEF2, RARA, RARB,
RARRES1, RASA2, RASGEF1A, RASGRP1, RASL10B, RASSF2, RASSF4, RBKS, RBM24, RBP4, RCAN1, REEP1, REG3A, REG3G, REM2, RETREG1, RFC1, RFC3, RFTN1, RFX2, RFX4, RFX8, RGL1, RGMA, RGMB,
RGS10, RGS11, RGS12, RGS17, RGS20, RGS7BP, RHOB, RHOBTB3, RHOC, RHOU, RHPN2, RHPN2P1, RIMBP3, RIMBP3B, RIMBP3C, RIN2, RIN3, RING1, RIPOR2, RLF, RLIM, RMI1, RNASEH2A, RND1, RND3,
RNF130, RNF150, RNF152, RNF157, RNF166, RNF180, RNF182, RNF2, RNFT1, RNGTT, RNPEPL1, ROBO1, ROBO2, ROCK1, ROPN1, ROPN1B, RPE, RPEL1, RPF1, RPS15A, RPS29, RPS6KA2, RPTOR, RRAGB, RRAGD,
RSPH4A, RTL9, RTN1, RTN4RL2, RUNDC3B, RYR3, S1PR1, SACK1B, SAMD11, SAMD12, SAMD5, SAMD9L, SATB1, SCAPER, SCFD2, SCG2, SCIN, SCMH1, SCOC, SCP2, SCRT1, SCUBE1, SCUBE3, SDK2, SEC14L5,
SEC22B, SEC31B, SEC61G, SEL1L3, SELENOM, SELENOO, SEMA3D, SEMA4F, SEMA5A, SEMA5B, SEMA6D, SEPTIN14, SEPTIN3, SEPTIN8, SERBP1, SERHL, SERHL2, SERINC2, SERP2, SERTM1, SETBP1, SEZ6, SFMBT2, SFRP4, SFXN1,
SGCD, SGCZ, SGIP1, SGMS1, SGMS2, SGPP2, SH2D4A, SH3BGRL, SH3BGRL2, SH3BP4, SH3GL2, SH3RF1, SH3RF3, SHANK3, SHB, SHC4, SHF, SHISA7, SHISAL2A, SHOX2, SIK1, SIK2, SIM1, SKIDA1, SKOR1,
SLAIN1, SLC10A4, SLC10A7, SLC12A2, SLC12A5, SLC15A1, SLC16A14, SLC16A7, SLC16A9, SLC1A2, SLC1A4, SLC22A1, SLC22A7, SLC25A27, SLC25A36, SLC25A4, SLC25A42, SLC25A53, SLC28A2, SLC29A4, SLC2A13, SLC30A10, SLC30A4, SLC35F1, SLC35G1,
SLC36A2, SLC38A4, SLC38A6, SLC40A1, SLC43A2, SLC44A5, SLC49A4, SLC4A4, SLC5A2, SLC66A2, SLC6A15, SLC7A4, SLC8A1, SLC8A3, SLC9B2, SLCO5A1, SLIT1, SLIT2, SLITRK1, SLITRK2, SLITRK3, SLITRK4, SLITRK5, SMAD3, SMAD6,
SMAD9, SMARCA1, SMARCA2, SMARCD3, SMIM20, SMIM3, SMIM30, SMO, SMOC1, SMUG1, SMYD2, SNAI1, SNAI2, SNAP91, SNCA, SNCAIP, SNTA1, SNTG1, SNX16, SNX29, SNX29P2, SNX31, SNX33, SOBP, SOCS7,
SOD3, SORCS1, SORT1, SOX1, SOX11, SOX18, SOX21, SOX4, SOX5, SOX6, SOX8, SOX9, SP100, SP9, SPACA7, SPART, SPATA18, SPATA20, SPATA31A1, SPATA31A3, SPATA31A5, SPATA31A6, SPATA31A7, SPATA31C1, SPATA31C2,
SPATA31E1, SPEF1, SPEF2, SPHK1, SPIN1, SPIN4, SPINK7, SPIRE1, SPNS2, SPOCK3, SPRED2, SPRN, SPRYD7, SRD5A2, SRSF12, SRSF8, SS18, SSBP4, SSC5D, SSPN, SSTR1, SSTR4, ST18, ST3GAL5, ST3GAL6,
ST6GAL2, ST6GALNAC5, ST8SIA1, ST8SIA4, ST8SIA5, STARD13, STARD9, STAT1, STK11, STMND1, STON2, STOX1, STXBP6, SVEP1, SVIP, SYBU, SYCE2, SYNE2, SYNM, SYNPR, SYT1, SYT10, SYT11, SYTL4, TACC1,
TADA1, TAFA2, TAFA4, TAFA5, TAGLN3, TAL2, TANGO2, TAOK2, TASOR, TBC1D1, TBC1D12, TBC1D30, TBC1D8B, TBC1D9, TBCD, TBCEL, TBX10, TBX15, TBX18, TBX2, TBXAS1, TCF7L2, TCL1A, TDRD5, TEKT5,
TENT5A, TERF2IP, TET2, TEX2, TFAP2B, TFAP2C, TFAP2D, TFG, TGFBR3, THAP12, THBS2, TIGD3, TJP1, TLE4, TLL1, TLNRD1, TLX3, TMC2, TMEFF2, TMEM109, TMEM117, TMEM128, TMEM132C, TMEM151B, TMEM170B,
TMEM174, TMEM175, TMEM178A, TMEM178B, TMEM181, TMEM185B, TMEM196, TMEM198, TMEM247, TMEM252, TMEM26, TMEM260, TMEM33, TMEM38B, TMEM45B, TMEM53, TMEM62, TMEM63B, TMEM88, TMIE, TMOD2, TMTC2, TMTC4, TNFRSF18, TNFRSF19,
TNFSF8, TNNI3K, TNP1, TNR, TNRC18, TNS3, TOB1, TOM1L2, TOX3, TP53BP1, TP53INP1, TP63, TPO, TPPP, TPPP3, TPRG1L, TPTE, TPTE2, TRAF3, TRAM1L1, TRANK1, TRAPPC3, TRAPPC9, TRH, TRHDE,
TRIL, TRIM2, TRIM25, TRIM28, TRIM29, TRIM36, TRIM43, TRIM43B, TRIM49, TRIM49B, TRIM49C, TRIM49D1, TRIM49D2, TRIM51, TRIM51G, TRIM59, TRIM64, TRIM64B, TRIM64C, TRIM67, TRIM77, TRIM9, TRO, TRPA1, TRPC3,
TRPC6, TSHR, TSLIG3C, TSPAN11, TSPAN13, TSPAN33, TSPAN5, TSPAN7, TTC13, TTC29, TTC3, TTC34, TTC39C, TTC7B, TTC8, TTLL11, TTLL2, TTLL3, TTLL7, TTPA, TTYH1, TUB, TUBA3C, TUBA3D, TUBA8,
TUBB1, TUBB2B, TUBE1, TUT7, TWSG1, TXNRD3, TYW2, UBE3A, UBE4A, UBQLN2, UCP1, UGT3A1, UGT3A2, ULBP1, ULBP2, ULBP3, ULK2, ULK4, UNC5C, UNC80, UNCX, URGCP, USH1C, USP14, USP17L1,
USP17L10, USP17L11, USP17L12, USP17L13, USP17L15, USP17L17, USP17L18, USP17L19, USP17L2, USP17L20, USP17L21, USP17L22, USP17L24, USP17L25, USP17L26, USP17L27, USP17L28, USP17L29, USP17L3, USP17L30, USP17L4, USP17L5, USP17L6P, USP17L7, USP17L8,
USP18, USP29, USP41P, UTRN, VAMP3, VANGL1, VASH1, VEGFC, VOPP1, VPS37B, VSIG4, VSTM2A, VTN, VWA3B, VWA5A, VWC2L, WDR19, WDR72, WDR73, WDR91, WHRN, WIPF1, WLS, WNT11, WNT16,
WNT2, WNT3, WNT3A, WNT5A, WNT7A, WNT7B, WSCD1, XKR9, XPNPEP1, XYLB, XYLT1, YAF2, YES1, YPEL1, YPEL2, ZBED4, ZBTB10, ZBTB14, ZBTB16, ZC3H12C, ZCCHC12, ZCCHC18, ZCCHC2, ZEB1, ZFAND3,
ZFHX3, ZFHX4, ZFPM1, ZFPM2, ZFTA, ZFYVE27, ZHX1, ZHX2, ZIC4, ZMYND10, ZMYND11, ZNF117, ZNF250, ZNF266, ZNF267, ZNF276, ZNF287, ZNF318, ZNF32, ZNF322, ZNF324, ZNF324B, ZNF334, ZNF385B, ZNF423,
ZNF451, ZNF467, ZNF490, ZNF512B, ZNF518B, ZNF521, ZNF536, ZNF561, ZNF562, ZNF593, ZNF595, ZNF641, ZNF644, ZNF7, ZNF703, ZNF704, ZNF708, ZNF709, ZNF710, ZNF716, ZNF718, ZNF726, ZNF728, ZNF732, ZNF746,
ZNF777, ZNF800, ZNF804A, ZNF836, ZNF841, ZNF878, ZNF880, ZNF90, ZNG1A, ZNG1B, ZNG1C, ZNG1E, ZNG1F, ZNRF1, ZNRF4, ZPLD1, ZSWIM5, ZSWIM6, ZXDA, ZXDB

Gene set: PMC4387713-supp Gad.255984.114 Table S5.xlsx-S5E-Down H3K27me3 DPY30 KD-Unnamed 12
Study: PMC4387713
